methyltransferase activity (GO:0008168)
Rattus norvegicus, miEAA, GO Annotations indirect mature

microRNAs (2):
rno-miR-18a-5p, rno-miR-29b-3p
